Organism: Homo sapiens
Source: Probes & Drugs

Targets (4):
- ADRA1A (adrenoceptor alpha 1A): biochemical pActivity 7.5
- ADRA1B (adrenoceptor alpha 1B): biochemical pActivity 7.5
- ADRA1D (adrenoceptor alpha 1D): biochemical pActivity 7.5
- HTR1A (5-hydroxytryptamine receptor 1A): biochemical pActivity 6.3

Compound: ICX5608974
